glur2
Homo sapiens, Harmonizome dataset GeneRIF Biological Term Annotations

Set type: biological term
Association: gene-biological term associations from literature-supported statements describing functions of genes
Measurement: association by literature curation

Genes (14):
- ADARB1 (adenosine deaminase RNA specific B1)
- BDNF (brain derived neurotrophic factor)
- CACNG2 (calcium voltage-gated channel auxiliary subunit gamma 2)
- CHRM1 (cholinergic receptor muscarinic 1)
- GRIA1 (glutamate ionotropic receptor AMPA type subunit 1)
- GRIA2 (glutamate ionotropic receptor AMPA type subunit 2)
- GRIA3 (glutamate ionotropic receptor AMPA type subunit 3)
- GRIA4 (glutamate ionotropic receptor AMPA type subunit 4)
- GRIN1 (glutamate ionotropic receptor NMDA type subunit 1)
- HTR1A (5-hydroxytryptamine receptor 1A)
- NSF (N-ethylmaleimide sensitive factor, vesicle fusing ATPase)
- PICALM (phosphatidylinositol binding clathrin assembly protein)
- REST (RE1 silencing transcription factor)
- SP1 (Sp1 transcription factor)
